Organism: Homo sapiens
Source: TransmiR v3, ChIP-seq

Level 1: binding at a predicted promoter (8):
hsa-mir-12136, hsa-mir-1273c, hsa-mir-2277, hsa-mir-3977, hsa-mir-4711, hsa-mir-548b, hsa-mir-548f-3, hsa-mir-8089

Transcription factor: ZNF585B (zinc finger protein 585B)
